Organism: Mus musculus
Source: miEAA, GO Annotations indirect mature

microRNAs (6):
- mmu-miR-196a-5p
- mmu-miR-196b-5p
- mmu-miR-324-3p
- mmu-miR-340-5p
- mmu-miR-425-5p
- mmu-miR-9-5p

microRNA set: inferior endocardial cushion morphogenesis (GO:1905317)
